Organism: Homo sapiens
Source: Harmonizome dataset Reactome Pathways 2024
Set type: pathway
Association: protein-pathway associations from curated pathways
Measurement: association by literature curation

Genes (92):
- ACD (ACD shelterin complex subunit and telomerase recruitment factor)
- ANKRD28 (ankyrin repeat domain 28)
- ATRX (ATRX chromatin remodeler)
- BLM (BLM RecQ like helicase)
- CCNA1 (cyclin A1)
- CCNA2 (cyclin A2)
- CDK2 (cyclin dependent kinase 2)
- CHTF18 (chromosome transmission fidelity factor 18)
- CHTF8 (chromosome transmission fidelity factor 8)
- CTC1 (CST telomere replication complex component 1)
- DAXX (death domain associated protein)
- DKC1 (dyskerin pseudouridine synthase 1)
- DNA2 (DNA replication helicase/nuclease 2)
- DSCC1 (DNA replication and sister chromatid cohesion 1)
- FEN1 (flap structure-specific endonuclease 1)
- GAR1 (GAR1 ribonucleoprotein)
- H2AB1 (H2A.B variant histone 1)
- H2AC14 (H2A clustered histone 14)
- H2AC18 (H2A clustered histone 18)
- H2AC20 (H2A clustered histone 20)
- H2AC4 (H2A clustered histone 4)
- H2AC6 (H2A clustered histone 6)
- H2AC7 (H2A clustered histone 7)
- H2AJ (H2A.J histone)
- H2AX (H2A.X variant histone)
- H2AZ2 (H2A.Z variant histone 2)
- H2BC1 (H2B clustered histone 1)
- H2BC11 (H2B clustered histone 11)
- H2BC12 (H2B clustered histone 12)
- H2BC12L (H2B clustered histone 12 like)
- H2BC13 (H2B clustered histone 13)
- H2BC14 (H2B clustered histone 14)
- H2BC15 (H2B clustered histone 15)
- H2BC17 (H2B clustered histone 17)
- H2BC21 (H2B clustered histone 21)
- H2BC26 (H2B clustered histone 26)
- H2BC3 (H2B clustered histone 3)
- H2BC4 (H2B clustered histone 4)
- H2BC5 (H2B clustered histone 5)
- H2BC9 (H2B clustered histone 9)
- H3-3A (H3.3 histone A)
- H3-4 (H3.4 histone, cluster member)
- H4C1 (H4 clustered histone 1)
- LIG1 (DNA ligase 1)
- NHP2 (NHP2 ribonucleoprotein)
- NOP10 (NOP10 ribonucleoprotein)
- PCNA (proliferating cell nuclear antigen)
- PIF1 (PIF1 5'-to-3' DNA helicase)
- POLA1 (DNA polymerase alpha 1, catalytic subunit)
- POLA2 (DNA polymerase alpha 2, accessory subunit)
- POLD1 (DNA polymerase delta 1, catalytic subunit)
- POLD2 (DNA polymerase delta 2, accessory subunit)
- POLD3 (DNA polymerase delta 3, accessory subunit)
- POLD4 (DNA polymerase delta 4, accessory subunit)
- POLR2A (RNA polymerase II subunit A)
- POLR2B (RNA polymerase II subunit B)
- POLR2C (RNA polymerase II subunit C)
- POLR2D (RNA polymerase II subunit D)
- POLR2E (RNA polymerase II, I and III subunit E)
- POLR2F (RNA polymerase II, I and III subunit F)
- POLR2G (RNA polymerase II subunit G)
- POLR2H (RNA polymerase II, I and III subunit H)
- POLR2I (RNA polymerase II subunit I)
- POLR2J (RNA polymerase II subunit J)
- POLR2K (RNA polymerase II, I and III subunit K)
- POLR2L (RNA polymerase II, I and III subunit L)
- POT1 (protection of telomeres 1)
- PPP6C (protein phosphatase 6 catalytic subunit)
- PPP6R3 (protein phosphatase 6 regulatory subunit 3)
- PRIM1 (DNA primase subunit 1)
- PRIM2 (DNA primase subunit 2)
- RFC1 (replication factor C subunit 1)
- RFC2 (replication factor C subunit 2)
- RFC3 (replication factor C subunit 3)
- RFC4 (replication factor C subunit 4)
- RFC5 (replication factor C subunit 5)
- RPA1 (replication protein A1)
- RPA2 (replication protein A2)
- RPA3 (replication protein A3)
- RTEL1 (regulator of telomere elongation helicase 1)
- RUVBL1 (RuvB like AAA ATPase 1)
- RUVBL2 (RuvB like AAA ATPase 2)
- SHQ1 (SHQ1, H/ACA ribonucleoprotein assembly factor)
- STN1 (STN1 subunit of CST complex)
- TEN1 (TEN1 subunit of CST complex)
- TERF1 (telomeric repeat binding factor 1)
- TERF2 (telomeric repeat binding factor 2)
- TERF2IP (TERF2 interacting protein)
- TERT (telomerase reverse transcriptase)
- TINF2 (TERF1 interacting nuclear factor 2)
- WRAP53 (WD repeat containing antisense to TP53)
- WRN (WRN RecQ like helicase)

Set: Telomere Maintenance
Any process that contributes to the maintenance of proper telomeric length and structure by affecting and monitoring the activity of telomeric proteins and the length of telomeric DNA. These processes includes those that shorten and lengthen the telomeric DNA sequences. (Gene Ontology, GO_0000723)
Link: https://reactome.org/PathwayBrowser/#/R-HSA-157579
